GO term: arsenate reductase (glutaredoxin) activity
Species: Homo sapiens
Database: Gene Ontology annotations
Description: Catalysis of the reaction: arsenate + reduced glutaredoxin = arsenite + oxidized glutaredoxin. Glutaredoxin functions as the electron donor for arsenate reduction. The electron flow therefore is ( NADPH -> glutathione reductase (EC:1.6.4.2) -> ) glutathione -> glutaredoxin -> arsenate reductase, i.e. glutathione is reduced by glutathione reductase and glutaredoxin is reduced by glutathione.
Identifier: GO:0008794
Parent terms: is a oxidoreductase activity, acting on phosphorus or arsenic in donors, disulfide as acceptor
Aspect: molecular function
Evidence codes: TAS traceable author statement

Genes annotated directly (1):
- GLRX2 (glutaredoxin 2): enables, TAS PMID:11297543; TAS PMID:11397793
